Organism: Homo sapiens
Source: Enrichr library DisGeNET
Set type: genes associated with a disease
Resource: https://www.disgenet.org

Genes (10):
ABCG2, F5, HIF1A, HSPA5, IL32, MMP2, MMP9, PLG, SERPINE1, VEGFA

Set: Colitis, Ischemic
